arthrogryposis, renal dysfunction, and cholestasis 2
Xenopus tropicalis, Alliance of Genome Resources disease annotations

An arthrogryposis, renal dysfunction, and cholestasis that has material basis in homozygous or compound heterozygous mutation in VIPAS39 on 14q24.3.

Identifier: DOID:0111354
Synonyms: ARCS2
Parent terms: is a ARC syndrome
Evidence codes: IEA electronic annotation

Associated genes (1):
- vipas39 (VPS33B interacting protein, apical-basolateral polarity regulator, spe-39 homolog): implicated via orthology, IEA based on VIPAS39 (Hsa)
